Relations of Homo sapiens ADAMTS12 in MSigDB transcription factor motif sets, through Pathway Commons

ADAMTS12 has its expression controlled by LEF1; MEF2A; PAX4; SRF.